Set: uveal melanoma cell
Species: Homo sapiens
Database: Harmonizome dataset TISSUES Text-mining Tissue Protein Expression Evidence Scores
Description: Ocular melanoma consisting of overgrowth of uveal melanocytes. (BRENDA Tissue and Enzyme Source Ontology, BTO_0004980)
Set type: tissue
Association: protein-tissue associations from automated text-mining of biomedical literature
Measurement: association by text-mining

Genes (120):
- SP6 (Sp6 transcription factor)
- OCM (oncomodulin)
- GNAQ (G protein subunit alpha q)
- DDX56 (DEAD-box helicase 56)
- CNKSR3 (CNKSR family member 3)
- PTP4A3 (protein tyrosine phosphatase 4A3)
- GNA11 (G protein subunit alpha 11)
- RASEF (RAS and EF-hand domain containing)
- DDX43 (DEAD-box helicase 43)
- OCM2 (oncomodulin 2)
- VBP1 (VHL binding protein 1)
- MIR137 (microRNA 137)
- MET (MET proto-oncogene, receptor tyrosine kinase)
- IGF1R (insulin like growth factor 1 receptor)
- PMEL (premelanosome protein)
- NUBPL (NUBP iron-sulfur cluster assembly factor, mitochondrial)
- PSMA3 (proteasome 20S subunit alpha 3)
- CAPZA1 (capping actin protein of muscle Z-line subunit alpha 1)
- AIMP1 (aminoacyl tRNA synthetase complex interacting multifunctional protein 1)
- SP8 (Sp8 transcription factor)
- LZTS1 (leucine zipper tumor suppressor 1)
- ZBTB10 (zinc finger and BTB domain containing 10)
- TUBA1B (tubulin alpha 1b)
- LOXL3 (lysyl oxidase like 3)
- AKT1 (AKT serine/threonine kinase 1)
- LOXL4 (lysyl oxidase like 4)
- ABCB5 (ATP binding cassette subfamily B member 5)
- POPDC1 (popeye domain cAMP effector 1)
- RPSA (ribosomal protein SA)
- OSTM1 (osteoclastogenesis associated transmembrane protein 1)
- PARK7 (Parkinsonism associated deglycase)
- CUL2 (cullin 2)
- TUBA1C (tubulin alpha 1c)
- TUBB2A (tubulin beta 2A class IIa)
- CDK5R1 (cyclin dependent kinase 5 regulatory subunit 1)
- HLA-E (major histocompatibility complex, class I, E)
- CASP9 (caspase 9)
- ANXA5 (annexin A5)
- MMP2 (matrix metallopeptidase 2)
- DDX19B (DEAD-box helicase 19B)
- TUBB (tubulin beta class I)
- VEGFA (vascular endothelial growth factor A)
- CLEC11A (C-type lectin domain containing 11A)
- VPS11 (VPS11 core subunit of CORVET and HOPS complexes)
- FN1 (fibronectin 1)
- YBX3 (Y-box binding protein 3)
- HLA-B (major histocompatibility complex, class I, B)
- SUCLG1 (succinate-CoA ligase GDP/ADP-forming subunit alpha)
- HLA-A (major histocompatibility complex, class I, A)
- MIA (MIA SH3 domain containing)
- PERP (p53 apoptosis effector related to PMP22)
- COL4A2 (collagen type IV alpha 2 chain)
- MMP28 (matrix metallopeptidase 28)
- MTNR1B (melatonin receptor 1B)
- ERP29 (endoplasmic reticulum protein 29)
- CTNND2 (catenin delta 2)
- TYR (tyrosinase)
- MLANA (melan-A)
- AHRR (aryl hydrocarbon receptor repressor)
- CIITA (class II major histocompatibility complex transactivator)
- CDC37 (cell division cycle 37, HSP90 cochaperone)
- TP53 (tumor protein p53)
- CASP3 (caspase 3)
- S100A2 (S100 calcium binding protein A2)
- ID2 (inhibitor of DNA binding 2)
- CD59 (CD59 molecule (CD59 blood group))
- LEF1 (lymphoid enhancer binding factor 1)
- CCNE2 (cyclin E2)
- SDCBP (syndecan binding protein)
- CASP8 (caspase 8)
- RASSF1 (Ras association domain family member 1)
- ULBP1 (UL16 binding protein 1)
- MITF (melanocyte inducing transcription factor)
- EZH2 (enhancer of zeste 2 polycomb repressive complex 2 subunit)
- TNFSF10 (TNF superfamily member 10)
- TSN (translin)
- CCND1 (cyclin D1)
- LOX (lysyl oxidase)
- NECTIN2 (nectin cell adhesion molecule 2)
- CCL27 (C-C motif chemokine ligand 27)
- CDH5 (cadherin 5)
- LOXL2 (lysyl oxidase like 2)
- PARG (poly(ADP-ribose) glycohydrolase)
- CXCL12 (C-X-C motif chemokine ligand 12)
- SELENBP1 (selenium binding protein 1)
- CDK6 (cyclin dependent kinase 6)
- ROS1 (ROS proto-oncogene 1, receptor tyrosine kinase)
- CCND2 (cyclin D2)
- PLG (plasminogen)
- GTF2B (general transcription factor IIB)
- CD46 (CD46 molecule)
- MICB (MHC class I polypeptide-related sequence B)
- RECK (reversion inducing cysteine rich protein with kazal motifs)
- PDIA3 (protein disulfide isomerase family A member 3)
- HSP90AA1 (heat shock protein 90 alpha family class A member 1)
- SEBOX (SEBOX homeobox)
- CASP10 (caspase 10)
- BAX (BCL2 associated X, apoptosis regulator)
- BCL2L1 (BCL2 like 1)
- HTRA2 (HtrA serine peptidase 2)
- DDX21 (DExD-box helicase 21)
- EDN2 (endothelin 2)
- PAX4 (paired box 4)
- ALCAM (activated leukocyte cell adhesion molecule)
- IFNA1 (interferon alpha 1)
- BIRC5 (baculoviral IAP repeat containing 5)
- MVP (major vault protein)
- CD55 (CD55 molecule (Cromer blood group))
- MIR145 (microRNA 145)
- CXCR4 (C-X-C motif chemokine receptor 4)
- THBS1 (thrombospondin 1)
- IDO1 (indoleamine 2,3-dioxygenase 1)
- BBOX1 (gamma-butyrobetaine hydroxylase 1)
- VEGFB (vascular endothelial growth factor B)
- TYRP1 (tyrosinase related protein 1)
- HEY1 (hes related family bHLH transcription factor with YRPW motif 1)
- CD44 (CD44 molecule (IN blood group))
- FASLG (Fas ligand)
- MAP1LC3B (microtubule associated protein 1 light chain 3 beta)
- IL1RN (interleukin 1 receptor antagonist)
